# congenital disorder of glycosylation Ie

Organism: Drosophila melanogaster
Source: Alliance of Genome Resources disease annotations
Evidence codes: IEA electronic annotation

A congenital disorder of glycosylation I that is characterized by psychomotor delay, seizures, hypotonia, facial dysmorphism and microcephaly and has material basis in homozygous or compound heterozygous mutation in the DPM1 gene on chromosome 20q13.

Associated genes (1):
- Dpm1 (Dolichyl-phosphate mannosyltransferase subunit 1): implicated via orthology, IEA based on DPM1 (Hsa)

Identifier: DOID:0080557
Synonyms: CDG1E; CDG Ie; CDGIe; congenital disorder of glycosylation 1e; congenital disorder of glycosylation type 1E; congenital disorder of glycosylation, type IE
Parent terms: is a congenital disorder of glycosylation type I; is a autosomal recessive disease
